3-hydroxyisobutyrate dehydrogenase activity
Xenopus tropicalis, Gene Ontology annotations

Catalysis of the reaction: 3-hydroxy-2-methylpropanoate + NAD+ = 2-methyl-3-oxopropanoate + NADH + H+.

Identifier: GO:0008442
Parent terms: is a oxidoreductase activity, acting on the CH-OH group of donors, NAD or NADP as acceptor
Aspect: molecular function
Evidence codes: IBA biological aspect of ancestor; IEA electronic annotation

Genes annotated directly (1):
- hibadh (3-hydroxyisobutyrate dehydrogenase): enables, IEA; IBA
